# urokinase plasminogen activator signaling pathway

Organism: Rattus norvegicus
Source: Gene Ontology annotations
Aspect: biological process
Evidence codes: IEA electronic annotation; ISO sequence orthology

The series of molecular signals initiated by urokinase plasminogen activator binding to its receptor on the surface of a target cell, and ending with the regulation of a downstream cellular process, e.g. transcription.

Genes annotated directly (2):
- Plaur (plasminogen activator, urokinase receptor): involved in, IEA
- Slurp1 (secreted Ly6/Plaur domain containing 1): involved in, IEA; ISO

Identifier: GO:0038195
Synonyms: uPA signaling pathway
Parent terms: is a cell surface receptor signaling pathway
